GO term: troponin T binding
Species: Xenopus tropicalis
Database: Gene Ontology annotations
Description: Binding to troponin T, the tropomyosin-binding subunit of the troponin complex.
Identifier: GO:0031014
Parent terms: is a cytoskeletal protein binding
Aspect: molecular function
Evidence codes: IBA biological aspect of ancestor

Genes annotated directly (1):
- tnnt1 (troponin T1, slow skeletal type): enables, IBA
